microRNA set: regulation of endodeoxyribonuclease activity
Species: Mus musculus
Database: miEAA, miRPathDB GO Biological process mature

microRNAs (3):
mmu-miR-1a-3p, mmu-miR-206-3p, mmu-miR-222-3p
